# ZBTB2 (zinc finger and BTB domain containing 2)

Organism: Homo sapiens
Source: TransmiR v3, ChIP-seq

Level 1: binding at a predicted promoter (30):
hsa-mir-6752, hsa-mir-5684, hsa-mir-16-1, hsa-mir-6796, hsa-mir-6129, hsa-mir-548o, hsa-mir-8089, hsa-mir-33b, hsa-mir-6724-3, hsa-mir-4754, hsa-mir-4767, hsa-mir-15a, hsa-mir-6859-1, hsa-mir-4757, hsa-mir-374b, hsa-mir-3661, hsa-mir-6132, hsa-mir-1843, hsa-mir-6777, hsa-mir-5194, hsa-mir-545, hsa-mir-3613, hsa-mir-374a, hsa-mir-4751, hsa-mir-3678,
hsa-mir-4677, hsa-mir-5188, hsa-mir-12136, hsa-mir-421, hsa-mir-10394

Level 2: binding at a promoter supported by high-throughput data (49):
- hsa-mir-1227
- hsa-mir-1254-1
- hsa-mir-1289-1
- hsa-mir-15b
- hsa-mir-16-2
- hsa-mir-2277
- hsa-mir-30b
- hsa-mir-30d
- hsa-mir-3122
- hsa-mir-3136
- hsa-mir-3198-2
- hsa-mir-3199-2
- hsa-mir-3610
- hsa-mir-3662
- hsa-mir-3912
- hsa-mir-4258
- hsa-mir-4458
- hsa-mir-4534
- hsa-mir-4642
- hsa-mir-4690
- hsa-mir-4738
- hsa-mir-4779
- hsa-mir-548o-2
- hsa-mir-553
- hsa-mir-5695
- hsa-mir-623
- hsa-mir-626
- hsa-mir-630
- hsa-mir-6508
- hsa-mir-6515
- hsa-mir-664a
- hsa-mir-664b
- hsa-mir-6719
- hsa-mir-6786
- hsa-mir-6789
- hsa-mir-6797
- hsa-mir-6802
- hsa-mir-6803
- hsa-mir-6804
- hsa-mir-6816
- hsa-mir-6817
- hsa-mir-6820
- hsa-mir-6823
- hsa-mir-6831
- hsa-mir-6836
- hsa-mir-6894
- hsa-mir-6895
- hsa-mir-7974
- hsa-mir-877
